Organism: Mus musculus
Source: Gene Ontology annotations
Aspect: biological process
Evidence codes: IEA electronic annotation; IGI genetic interaction; IMP mutant phenotype; ISO sequence orthology

Genes annotated directly (13):
- Bmp4 (bone morphogenetic protein 4): involved in, IMP (occurs in outflow tract endothelium) PMID:18924235
- Bmpr2 (bone morphogenetic protein receptor type 2): involved in, IMP PMID:12441304
- Cited2 (Cbp/p300-interacting transactivator, with Glu/Asp-rich carboxy-terminal domain, 2): acts upstream of or within, IMP PMID:15750185
- Erbb3 (erb-b2 receptor tyrosine kinase 3): acts upstream of or within, IMP (results in development of endocardial cushion) PMID:9362461
- Foxf1 (forkhead box F1): involved in, IEA; ISO
- Gata4 (GATA binding protein 4): acts upstream of or within, IGI with Tbx5 (results in development of heart) PMID:19084512 | involved in, IMP PMID:17643447; IEA; ISO
- Nedd4 (neural precursor cell expressed, developmentally down-regulated 4): acts upstream of or within, IGI with Thbs1 (results in development of endocardial cushion) PMID:20026598; IMP (results in development of endocardial cushion) PMID:20026598
- Nfatc1 (nuclear factor of activated T cells, cytoplasmic, calcineurin dependent 1): involved in, IGI with Chp1 (part of heart valve development; occurs in secondary heart field) PMID:22300732
- Notch1 (notch 1): acts upstream of or within, IMP (results in development of endocardial cushion) PMID:14701881
- Rbm24 (RNA binding motif protein 24): involved in, IMP PMID:29358667
- Tbx5 (T-box 5): acts upstream of or within, IGI with Gata4 (results in development of heart) PMID:19084512
- Thbs1 (thrombospondin 1): acts upstream of or within, IGI with Nedd4 (results in development of endocardial cushion) PMID:20026598
- Tmem100 (transmembrane protein 100): acts upstream of or within, IMP (occurs in cardiovascular system) PMID:25318679

Further genes annotated to more specific terms (37):
- Nog (noggin)
- Aplnr (apelin receptor)
- Robo2 (roundabout guidance receptor 2)
- Mdm4 (MDM4 regulator of p53)
- Tbx20 (T-box 20)
- Gata5 (GATA binding protein 5)
- Acvrl1 (activin A receptor, type II-like 1)
- Snai1 (snail family zinc finger 1)
- Bmp2 (bone morphogenetic protein 2)
- Fgf8 (fibroblast growth factor 8)
- Sox9 (SRY (sex determining region Y)-box 9)
- Bmp7 (bone morphogenetic protein 7)
- Tbx2 (T-box 2)
- Tgfb2 (transforming growth factor, beta 2)
- Bmp5 (bone morphogenetic protein 5)
- Jag1 (jagged 1)
- Snai2 (snail family zinc finger 2)
- Mdm2 (MDM2 proto-oncogene)
- Isl1 (ISL1 transcription factor, LIM/homeodomain)
- Hey1 (hairy/enhancer-of-split related with YRPW motif 1)
- Smad4 (SMAD family member 4)
- Twist1 (twist basic helix-loop-helix transcription factor 1)
- Adamts5 (ADAM metallopeptidase with thrombospondin type 1 motif 5)
- Cplane2 (ciliogenesis and planar polarity effector 2)
- Nos3 (nitric oxide synthase 3, endothelial cell)
- Msx2 (msh homeobox 2)
- Bmpr1a (bone morphogenetic protein receptor, type 1A)
- Heyl (hairy/enhancer-of-split related with YRPW motif-like)
- Smad2 (SMAD family member 2)
- Rbpj (recombination signal binding protein for immunoglobulin kappa J region)
- Dchs1 (dachsous cadherin related 1)
- Tgfbr2 (transforming growth factor, beta receptor II)
- Msx1 (msh homeobox 1)
- Eng (endoglin)
- Robo1 (roundabout guidance receptor 1)
- Acvr1 (activin A receptor, type 1)
- Tbx3 (T-box 3)

GO term: endocardial cushion development
The progression of a cardiac cushion over time, from its initial formation to the mature structure. The endocardial cushion is a specialized region of mesenchymal cells that will give rise to the heart septa and valves.
Identifier: GO:0003197
Parent terms: is a mesenchyme development; part of heart development
Child terms with annotated genes: endocardial cushion morphogenesis (38); endocardial cushion cell differentiation (2)
